# rhinitis, allergic, seasonal

Organism: Homo sapiens
Source: Harmonizome dataset GAD Gene-Disease Associations
Set type: disease
Association: gene-disease associations curated from genetic association studies
Measurement: genetic association by data aggregation from genome-wide association and other genetic association studies

Genes (17):
IL2, IL4, IL13, ICOS, CSF2, TSLP, CLEC16A, EPS15, CD3D, CTLA4, ITK, IL5, ABL2, DNAH5, S100A7, ENTPD6, GLI3
